# LPPG:FO 2-phospho-L-lactate transferase activity

Organism: Candida parapsilosis CDC317
Source: Gene Ontology annotations
Aspect: molecular function
Evidence codes: IEA electronic annotation

Catalysis of the reaction: 7,8-didemethyl-8-hydroxy-5-deazariboflavin + lactyl-2-diphospho-5'-guanosine = coenzyme F420-0 + GMP.

Genes annotated directly (1):
- CPAR2_300420 (uncharacterized protein): enables, IEA

Identifier: GO:0043743
Parent terms: is a phosphotransferase activity, alcohol group as acceptor
